xenobiotic transmembrane transport
Bos taurus, Gene Ontology annotations

The process in which a xenobiotic, a compound foreign to the organism exposed to it, is transported across a membrane. It may be synthesized by another organism (like ampicilin) or it can be a synthetic chemical.

Identifier: GO:0006855
Synonyms: drug membrane transport
Parent terms: is a xenobiotic transport; is a transmembrane transport
Aspect: biological process
Evidence codes: IEA electronic annotation; ISS sequence or structural similarity

Genes annotated directly (1):
- SLC37A3 (solute carrier family 37 member 3): involved in, ISS; IEA

Genes annotated directly: involved in, IEA (6):
ABCA3, ABCC3, ABCC2, SLC47A1, ATP8B1, ABCB11
